# short-chain carboxylesterase activity

Organism: Arabidopsis thaliana
Source: Gene Ontology annotations
Aspect: molecular function
Evidence codes: IBA biological aspect of ancestor; IDA direct assay

Catalysis of the reaction: a carboxylic ester + H2O = an alcohol + a carboxylic anion, where the carboxylic chain has 8 or fewer carbon atoms.

Genes annotated directly (4):
- AT4G22305 (alpha/beta-Hydrolases superfamily protein): enables, IDA PMID:17293566
- AT1G34340 (alpha/beta-Hydrolases superfamily protein): enables, IBA
- AT3G50790 (esterase/lipase/thioesterase family protein): enables, IBA
- AT5G49950 (alpha/beta-Hydrolases superfamily protein): enables, IBA

Further genes annotated to more specific terms (1):
- AT3G48460 (GDSL-like Lipase/Acylhydrolase superfamily protein)

Identifier: GO:0034338
Parent terms: is a carboxylic ester hydrolase activity
Child terms with annotated genes: acetylesterase activity (1)
